# ZNF777 (zinc finger protein 777)

Organism: Homo sapiens
Source: ChEA3 tissue library, adipose
Content: genes co-expressed with the factor in samples of this tissue

Co-expressed genes (300):
YDJC, BORCS8-MEF2B, RTEL1, ALKBH4, ZNF696, VPS9D1, CCDC28B, PUS7, ZNF212, PAQR4, AC006486.9, TOP6BL, DEDD2, CHAF1A, TIGD6, SYN1, ARVCF, RNASEH2A, TMT1B, ANKRD54, PMS2P4, ADAMTSL5, MVB12B, PLEKHH3, SHARPIN,
ZNF473, GYPE, GMPR, ACP4, CTD-3148I10.9, PPP6R2, RPL5P22, RP11-1074O12.1, MTCO1P53, RP11-349N19.2, RPL37AP1, RP11-162A23.5, CARM1, CTD-2647E9.1, RBMS2P1, RHOQP2, AC104389.2, ADIPOR1P2, TAF1A, RP1-179P9.3, KLF1, AC104389.1, VPS26BP1, PHLDB3, HNRNPA3P3,
RP11-114M5.1, GYPB, APBB1, FEZF2, H2BC7, MIOS, XKR5, CCDC83, TFIP11, RRP7A, CDKN2D, B4GALT7, ZNF512B, OLA1P2, GLB1L, TXNL4A, ARFIP2, FAAP24, SPATA22, CTD-2349B8.1, TXNRD3, PTGES2, HMGN2P46, PTPRCAP, ADGRG5,
RP11-545A16.3, ADCK2, EVA1B, SLC52A2, SH3GL1, KIAA1549, H2BC15, MRTO4, WDR62, RP11-104C4.6, TOP3A, RP11-192H23.4, PLAGL2, S1PR4, PVRIG, HCCS, SNX29P2, JMJD6, PNO1, RAB35, LRPAP1, ALDH16A1, SMARCA4, EEF2KMT, ZNF282,
BCAR1, RPL30P14, SGTA, NAF1, USP20, AP2A1, LCN15, CNTNAP1, TYW2, ARSA, BRF1, FBRS, RBCK1, SP140L, PSME3, HSPBP1, A1BG, TMEM132A, DPH5, EVI5L, ZNF830, EIF4G1, RP11-1070B7.3, LRP8, RNF31,
HBG1, RAVER1, SCYL1, CREB3, BMAL1, H2AX, DCUN1D5, EEIG1, C15orf61, CTB-50L17.10, XPNPEP2, FZR1, TRIM58, GMEB2, KLHL17, LSM7, HAGHL, AP3D1, ZSCAN12, ZFPM1, NOC4L, CSNK1G2, DDX54, PPP6R1, FAM219A,
PPAN, LRWD1, FARSA, CCDC102A, NDOR1, FKBP11, ATAD3A, HBD, GALK1, KATNB1, TCF3, LRRC45, TRIM28, KRABD3, KHSRP, AC093838.4, RP11-677N16.1, MSH5, GPSM1, PRKCSH, BTRC, KCTD5, THOP1, PLEKHJ1, ZNF726,
GBF1, MLLT3, MARS1, PPP1R3F, MEN1, MRM2, DIPK1B, ZXDA, DBN1, PUSL1, EPN1, TZMP1, RCOR1, SCRIB, LRRC41, AMACR, GPAA1P2, TBL3, PPME1, DAPK3, CORO1B, ZNRD2, FKRP, TRIM27, NELFB,
GTF2F1, TAB1, SUFU, PRMT1, NTMT1, SSH3, PDLIM7, PLOD3, TAFAZZIN, ERCC2, ZNF628, RANGAP1, MARK4, EIF2S2P4, NACC1, JAM3, VAC14, DDX51, MFN2, AREG, PTGER2, TRAF7, UBE2M, SIRT3, RABEP2,
DHX37, SNAPC4, BCL2L12, USP28, REEP4, PGLS, RABL6, ATP13A2, FASTK, TMEM161A, LRP10, RNLS, ACOT7, MBOAT7, RFWD3, BRD1, TM9SF4, LONP1, PANK4, RRBP1, ZNF169, MGAT4B, FBF1, ELP4, SCAF1,
WDR90, RALBP1, ABL1, NECTIN2, RHBDD3, PPP2R1A, ARHGAP39, EMC1, ZNF668, MLLT1, PPIB, ADAT3, IRAK1, SPINDOC, U2AF2, DRAP1, KEAP1, ZBTB17, NPIPA8, FBRSL1, JOSD2, FKBP8, LEO1, SLC4A2, UBE2J2,
TTLL11, TSPAN5, ZNF579, H4C5, ATP13A1, RNF126, GPAA1, DARS2, PES1, TRNAU1AP, SIRT6, CEP131, SH3BP5L, ECI1, LSM14B, NCLN, VAV2, ZBTB47, P4HB, MYPOP, AXIN1, SZRD1, POLRMT, IDH3G, ESS2
